Organism: Mus musculus
Source: Enrichr library MGI Mammalian Phenotype 2017
Set type: genes associated with a phenotype

Genes (17):
Egfr, Sp3, Senp2, Raf1, Ptp4a2, Ddx3x, Ncoa6, C3, Socs3, Jup, Akt1, Hsf1, Gjb3, Adam17, Mapk14, Elavl1, Erf

Gene list: MP:0012099 decreased spongiotrophoblast size
